positive regulation of follicle-stimulating hormone secretion
Macaca mulatta, Gene Ontology annotations

Any process that activates or increases the frequency, rate or extent of the regulated release of follicle-stimulating hormone.

Identifier: GO:0046881
Synonyms: positive regulation of follicle stimulating hormone secretion; up regulation of follicle-stimulating hormone secretion; up-regulation of follicle-stimulating hormone secretion; upregulation of follicle-stimulating hormone secretion
Parent terms: is a positive regulation of gonadotropin secretion; is a regulation of follicle-stimulating hormone secretion
Regulates: positively regulates follicle-stimulating hormone secretion
Aspect: biological process
Evidence codes: IEA electronic annotation

Genes annotated directly (1):
- INHBB (inhibin subunit beta B): involved in, IEA
